Organism: Homo sapiens
Source: Enrichr library Rummagene transcription factors
Set type: gene sets mined from supplementary tables of open-access papers
Resource: https://rummagene.com/

Genes (44):
ANKRD45, APOL1, APOL2, APOL3, APOL4, BANK1, CACNA1D, CBS, CDCA8, ERG, ESRRG, FGF10, FIBIN, FRMPD3, GRIN3B, HCST, HMMR, HSPB7, ITGB1BP2, JPH2, KCNJ15, KCTD15, LOXL4, MBP, MYOZ3,
NEXN, NFATC1, NOG, PIANP, PKD1L2, PYCARD, ROBO3, RRAD, RRM2, SKA1, SLC49A3, SYT7, TEK, TGFB3, TMCO4, TMEM200B, TOX, TTK, VSTM5

Set: PMC7339813-Supplementary Data2.docx-39-MSANTD3-TMEF MSANTD3
Study: PMC7339813
